Relations of Homo sapiens ASB8 in curated interaction databases, through Pathway Commons

ASB8 interacts with AMBRA1 (IntAct/BioGRID) [PMID 24337577, 26186194, 28514442, 33961781]; CELF1 (IntAct) [PMID 31413325]; CUL4B (BioGRID) [PMID 33961781]; CUL5 (IntAct/BioGRID) [PMID 24337577, 26186194, 28514442, 31253590, 33961781]; DDA1 (BioGRID) [PMID 33961781]; ELOB (BioGRID) [PMID 12559969, 24337577, 31253590, 33961781]; ELOC (BioGRID) [PMID 12559969, 19159283, 21988832, 24337577, 33961781]; HIF1AN (IntAct/BioGRID) [PMID 24337577, 26186194, 26972000, 28514442, 29426014, 33961781]; HOXD4 (IntAct/BioGRID) [PMID 20211142]; IARS2 (IntAct/BioGRID) [PMID 28514442, 33961781]; KIF26B (BioGRID) [PMID 24337577]; MCM7 (BioGRID) [PMID 21988832]; MOV10 (BioGRID) [PMID 22658674]; MYCBP2 (IntAct/BioGRID) [PMID 21653829]; NEDD8 (BioGRID) [PMID 24337577]; NPAT (IntAct/BioGRID) [PMID 26186194, 28514442]; NXF1 (BioGRID) [PMID 22658674]; PCNA (BioGRID) [PMID 24337577]; RCN1 (BioGRID) [PMID 21988832]; RDH14 (BioGRID) [PMID 33961781]; RIN3 (IntAct/BioGRID) [PMID 25814554]; RNF7 (BioGRID) [PMID 33961781]; RUFY3 (IntAct/BioGRID) [PMID 28514442]; SERTAD1 (BioGRID) [PMID 21988832]; SLC25A13 (BioGRID) [PMID 24337577].
ASB8 interacts with SLC25A6 (BioGRID) [PMID 24337577]; TMED10 (BioGRID) [PMID 24337577]; TRIM11 (IntAct/BioGRID) [PMID 26186194, 28514442, 33961781]; TRMT61B (BioGRID) [PMID 33961781]; TUBB3 (BioGRID) [PMID 24337577]; VHL (IntAct) [PMID 32814053]; ZC3H6 (BioGRID) [PMID 24337577].